# ZNF197 (zinc finger protein 197)

Organism: Homo sapiens
Source: ChEA3 tissue library, adipose
Content: genes co-expressed with the factor in samples of this tissue

Co-expressed genes (300):
ZNF354C, RBAK, TTC21B, HCFC2, ZNF227, GTPBP10, KLHL28, DNAJC24, ZNF569, ZNF12, ZNF780B, ZNF614, ZNF420, ZZZ3, SOCS4, G2E3, CDC27, CHM, ABRAXAS1, ZNF846, ZNF776, RNMT, DPY19L4, ZNF615, WASHC4,
MYNN, TOGARAM1, CUL5, APPBP2, CEP290, TMEM161B, SPAST, FBXO38, ZBTB11, MOB1A, LTN1, ANKIB1, ZMYM1, ZNF626, ZNF649, ZNF417, SMARCAD1, DNAJB14, ZNF225, ZNF841, SMAD5, MINDY2, EXOC8, ZMYM4, PRKD3,
ZBTB41, TMF1, WRN, ZBTB1, CEBPZ, PIBF1, ZDBF2, RAB3GAP2, ZNF260, DZIP3, FKTN, USP47, N4BP2, FANCM, PGGT1B, GCC2, EDRF1, SLC26A2, ZNF41, RFC1, MIER3, RIC1, NVL, HAUS6, PHF20L1,
POLK, STAM2, TAF2, KIDINS220, RMP64, NSUN3, SPICE1, TRAPPC11, DPY19L3, ZNF441, ZNF623, NPAT, CTD-2245F17.3, ZNF136, ANKRD26, METTL15, RB1CC1, TRIM23, ZNF621, SLC35A5, ATG2B, ACAP2, CAMSAP2, PTAR1, THAP6,
SAMD8, ZNF780A, NKAPD1, VPS13A, MFAP3, USP45, TMEM67, ZNF708, ATE1, WDR19, ZNF770, XRN1, PRDM5, SKIC3, MCPH1, TASOR, ANGEL2, MAP9, TMEM106B, ZNF24, PEX1, KRR1, MCM9, ZNF501, ELP2,
CEP44, TSLIG2, ZBTB35, STAG1, ZNF616, JMY, ZNF343, ZFP82, ZNF146, PIKFYVE, REEP3, MKLN1, ZNF699, ZNF486, ZNF45, KANSL1L, NEK1, ZBTB44, HEMK2, FNDC3A, MTAP, ALS2, SLC30A4, PHACTR2, DIS3,
ZNF701, MAP3K2, CCDC186, TMED8, SENP6, PUS7L, USO1, IFT74, LMBRD2, ZNF529, PIK3C2A, ZCCHC7, TOR1AIP1, ZNF292, CCNJ, GPATCH2L, PHF20, LCORL, KIAA1586, TBL1XR1, SCAF11, ZNF17, ZNF549, DNAJC16, ZNF75D,
CPD, ITCH, MIB1, SLC30A9, ARL5A, ZNF81, SNX14, CHIC1, BCLAF1, ZBTB24, TTC3, NAA16, ZNF451, ATP11C, DDX6, ETAA1, RELCH, FSD1L, DCAF17, INTS8, ZNF555, VIRMA, RNF170, HELQ, TTF2,
MIA3, AKAP11, ZBTB34, VEZT, BTBD8, IMPACT, ZMYM5, PLEKHA8, FBXO28, ZNF567, NUP133, TRIQK, NUCKS1, STX17, ZNF461, ZNF235, ICE1, DNAJC13, ZNF84, SPG11, ZNF250, TGS1, UTP23, GIGYF2, THUMPD3,
ZNF852, PPIP5K2, ZBTB33, AHCTF1, ZNF564, ATP6V1C1, USP25, CDC40, UBE3A, CYP2U1, SLFN12, RIF1, TRMT5, ZNF140, DHX29, SMC5, PDS5A, PMS1, SEC24B, APPL1, SLK, ZMYM6, ZNF573, ZNF790, MAP4K5,
BBX, BRWD1, ACBD3, MLH3, FHIP2A, PUS10, EDEM3, MSANTD4, MED17, TRMT1L, IPMK, ATF2, CHML, PPP4R2, MTREX, UTP14C, ZNF256, CLCN3, TRPM7, ZNF107, ZNF624, CBR4, QSER1, GXYLT1, ARHGAP12,
ZNF736, SMARCA5, ZNF148, PFN1P2, ZNF773, RPS6KB1, THUMPD1, YES1, ARB2A, AVL9, TEAD1, XPO4, MON2, TPP2, LRRC58, ZNF283, LIN54, SETX, PPP6R3, MIS18BP1, ZDHHC20, ARHGAP5, ZNF737, TMOD3, BRWD3
